Hey2 (hairy/enhancer-of-split related with YRPW motif 2) (part 4 of 4)
Mus musculus, TFLink, small- and large-scale evidence

Targets, continued:
Mical1, Rrp7a, 9030612E09Rik, Rsad1, Zrsr2, Adamts17, Gata6, Cdk14, Ccdc92, Gls, Ssb, Tmem60, Chmp7, Spata33, Adcyap1, Ddx54, Igf2bp2, Txndc16, Tbc1d31, Etfrf1, Acp1, Ubxn11, Spire2, Tcp11l1, Gatc,
Eif4a2, Prkca, Nudcd2, Trmt13, Kcnj5, Mvp, Pon2, Cacna2d3, Gsta4, Zcchc7, Alg5, Cuta, Rere, Celf3, Snx32, Tm9sf1, Nkx6-2, Tspo, Arhgap42, Rapgefl1, Rab5if, Lima1, Adcy3, Tmem138, Sdcbp2,
Ptchd1as, Aig1, Dohh, Scai, Shld2, Slc25a4, Alkal1, Cpap, Cpne7, Gm19426, Psmd14, Tsr3, Cdon, Nova1, Amn1, Ift122, Hist1h2ap, Pdgfa, Ung, Dlx3, Tasor2, Ppp1r36, Wdfy2, Crcp, Fbxo8,
Mymx, Dars2, Tmed5, Bola1, Entr1, Slc68a2, Nifk, Pnldc1, Ripply2, Manbal, Rtn2, Scn1b, Pan2, Col13a1, Mtus2, Trim44, Camk2n2, Slc27a4, Eif3f, Rnf217, Zfp322a, Sncaip, Ada, Arhgef15, Tars2,
Ilk, Cacna2d2, Gm28038, Zc3h13, Pcdhgb5, Osbpl8, Usp27x, Crtc2, Lca5, Ubr7, Leprot, Prr15, Ncstn, Notch1, Lrrc73, Ntrk2, Ccdc138, Sema4g, Shank1, Bmal2, Evc2, Aagab, Lrrc8c, Abcg8, Tprn,
Ext1, Zfp764l1, Rtn3, Rbm12b2, Rpl7, St8sia5, Coasy, Asf1b, Dmac2l, Fam53b, Fibcd1, Zdbf2, Pou3f2, Memo1, Tmem53, Atm, Yod1, Gtf2i, Gnb1l, Irx4, Cend1, Kremen1, Mdfi, Hemk1, Prss23,
Cobll1, Usp31, Plekha8, Reep2, Myzap, Brd2, Tmem25, Mtch2, Acbd3, Pltp, Smad5, Ercc3, Sec61a2, Klhl7, Tspyl3, Chmp4b, Gpaa1, Nprl3, Ciapin1, Cox11, Fan1, Ikzf3, Galnt9, Chst4, Pim3,
Selenos, Lrrtm3, Khdc4, Timm9, Ubald1, Ndufa6, Exosc10, Pgbd5, Cblc, Uqcr10, 4931422A03Rik, Oprd1, Anapc13, Fam174c, Cacnb4, Slc33a1, Smad7, Sack1d, Wnt7a, Ndufab1, Mphosph6, Mad1l1, Nlrx1, Slc25a42, Smad9,
Slc44a4, Ppcs, Mocos, Clk3, Vapa, Matn4, Spta1, Med6, Slc35d2, Bcap31, Nfkbid, Ambra1, Lmln, H4c1, Rgl1, Bmp1, Uap1, Leng8, Polr2j, Csrp2, Rrm2b, Tppp, H1f4, Zfp184, N4bp2l2,
Iah1, Gdpgp1, Zbtb25, Slit3, Faah, Lztr1, Sostdc1, Ptprj, Ccdc82, Tcp11l2, Cdkn1b, Gins3, Sh3pxd2b, Pipox, Wdr4, Fam50a, Pcif1, Cebpe, Naga, Kcnh2, Parvb, Nif3l1, Rtn4, Tomm20, Zfp949,
Elf3, Gtf2b, Pmm2, Scn8a, Ctnnd2, Trpt1, Cpne9, Arhgef19, Ube4a, Slc1a2, Nabp1, Pip5k1c, Speg, Hdlbp, Rps28, Esrrg, Khdrbs1, Tfpt, Ankrd13c, Ddc, Wdr62, Izumo2, Ppwd1, Igsf3, Hltf,
Bsx, Mfng, Pdgfc, Rce1, Gprc5b, Cdc50b, Rexo5, Thoc1, Eaf1, Sack1e, Hspd1, Ubap2l, Reln, Cutal, Rrp1b, Foxn2, Kif2a, Aldh3b1, Slc15a4, Fcgbpl1, Ints12, Oip5, Ctsl, 9130213A22Rik, Ficd,
Krt42, Arv1, Atg3, Rad18, Nip7, Kmt2a, Camkk2, Dynll2, Kcmf1, Fkbp4, Tal1, Calcrl, Aatk, Adora2b, Tmem179, Usp29, Pdzrn3, Mt2, Tomm20l, Zfp553, Zfp446, Fam131b, Traf4, Armcx1, Fermt2,
Zfp408, Prps1l3, C130032M10Rik, Ube2q1, Mea1, Stau2, Eif1ax, Sel1l, Slc7a7, Tmem135, Zdhhc2, Zp3, Usp36, Psmb9, Zfp516, Tax1bp3, Pde10a, Kars1, Abca14, Gm10699, Serpinf1, Rnf224, Rrp8, Spaca7b, Ldhb,
Pafah1b3, Hipk3, Eps8, Rpl27, Cog7, Slc6a9, Ano5, Nek4, Smyd3, Slc20a2, Itgb4, Rb1, Nfat5, Ebna1bp2, Bckdhb, Ccnb2, Fbxl6, Fgfr4, Pvalb, Ssr4, Cdkn2a, Mplkip, Galnt2, Prune2, Slc5a3,
Rhoa, Mettl6, Hoga1, Nkapl, Fchsd2, Apaf1, Cfap298, Dach2, Samd15, Crlf1, Cgnl1, Peli3, Il3ra, Dnajc30, 4930523C07Rik, Dnph1, Tmem51, Vps8, Bclaf1, Acap1, Stat6, Vps16, Tox4, Dlx4, Kcna6,
Msx1, Egln1, Zfp143, Ednra, Tent4b, Kat7, Casc3, Ddx1, Lpgat1, Fbxo10, 4930503L19Rik, Man1a, Katna1, Sys1, Wdr55, Top1, Helb, Rwdd3, Nr4a1, Ctnna1, Zfp707, B3gat2, Armc6, Slc5a11, Maf1,
Frmd4b, Ripor1, Klhl34, Psmb2, Cav1, Ccdc158, Atf2, Rpl38, Hmgn3, Trim28, Lmo4, Cpne5, Akr7a5, Kctd7, Gm42957, Pcgf6, Uba2, Tube1, Zfp788, Il33, Ptpn23, Eif5a, Zhx1, Szrd1, Zfp518a,
Birc3, Arl16, Mcu, Kcnh1, Tox, Gstm4, Chd4, Rnf19b, Sigirr, Usf1, Neurl4, Ubl4a, Hrh1, Ift81, Cdc20b, Zfp619, Dnhd1, Retsat, Oxct1, Tmem65, Serf1, Ccdc59, Slc38a1, Slc2a4, Syt12,
Mtarc2, Prkci, Tmem41a, Ccnj, Kpna4, Pde4d, Rps20, Ablim1, Txndc17, Ppp1ca, Rab2a, Frmd5, Krcc1, Urb1, Gtf2e1, Lhfpl6, Gm973, Zfp830, Hectd3, Zbtb43, Rasgef1c, Rab30, Gm20662, Hyal2, Josd1,
Slx9, Skic8, Srpk2, Scrn3, Meioc, Pdzd2, Cdc42bpb, Tmem87b, Cnnm3, Esrp1, Skp2, Cntrob, Degs2, Zfp507, Rbm43, Trip11, Gdi2, Tex261, Synj1, Or2y14, Dusp15, Mbd3, Sox14, Gm42688, Lzts1,
Sec11c, Liph, Tbc1d7, Esam, Fancc, Gtf2ird2, Usp1, Arid1b, Ap2b1, Mypop, Pax6, Slc16a13, Epm2a, Mrpl39, Anapc2, Zbtb6, Mapkapk3, Mrpl2, Nr2c2, Zfp367, Camk1d, H13, Gid8, Ndufa12, Hpn,
Nbeal2, Pip5k1a, Vat1l, Aldoa, Fnbp4, Rassf10, Kcnip1, Nfkbia, Mrpl14, Paox, Ctnna2, Pik3c2g, Pomgnt1, Pgap1, Neurl1a, Ap1g1, Golm1, Wipi2, Myo9a, C8g, Ncapg2, Sema5b, Spop, Crk, Gfra1,
Ajap1, Elp6, Ogt, Btd, Efna2, Zfp763, Ache, Mt4, Fbxo11, Slc47a1, Cdyl2, Dgkd, En2, Manba, Ddx41, Rnf31, Gpc5, Tuba1c, H2-M5, Mif, Slc38a3, Itga5, Mog, Nmi, Ctu2,
Pabpc4, Mei1, Mcf2l, Nkx2-5, Pno1, Dnai2, Upf1, Snurf, Tshz2, Tti2, Iffo2, Noa1, Arl4c, Fcho1, Sh3pxd2a, Rps19, Dcun1d4, Pgs1, Scyl1, Unc13b, Ndfip1, Fggy, Zap70, Pfkfb3, Dkkl1,
Irag2, Eloc, Fancm, Snx17, Zfp644, Morn5, Tmem205, Gm20518, Htra2, Zic4, Rpl23, Ninl, Mettl28, Lrpprc, Tcf15, Armh1, Soat1, Foxred2, Ppil3, Parp6, Gm3248, Wdr5b, Rwdd2a, Atg4d, Wwc1,
Bbs10, Rbm11, Serf2, Nup35, Tmem147, Atp6ap1, Lig4, Yae1d1, Heatr3, Slc30a7, Amer3, Tnfaip1, Lypd1, Rpl36a, Crmp1, Dux, Mrpl55, Srsf11, Apbb1ip, Pwwp2a, Xpo6, Bcl2l13, Rab39a, Gm9922, Nln,
Tsen15, Ap3m1, Rax, Usp33, Bcl9l, P3h4, Fam168b, Mllt11, Scly, Ppp1r9a, Klc3, Prrt4, Acox1, Adgrv1, Nr1h2, Hspg2, Rexo1, Fam151b, Snrk, Kctd12, Gng7, Pgls, Pot1b, Hvcn1, Pard6g,
Tle6, Apobec3, Gbe1, Steap1, Rdh13, Kcnd2, Zc3h11a, Kdm8, Hoxa5, Dync1i2, Birc6, Zfp523, Brwd1, Med12l, Srcin1, Zmat5, Plxna2, Psmg3, Cdk4, Med12, Degs1, Nelfe, Zfp874b, Prr3, Ift140,
Lefty1, Kdm4b, Shoc2, Nudt17, Igf2r, Rundc1, Tbx1, Dguok, Cspp1, Fam114a2, Eef1a1, Vamp1, Zfpm1, Gm266, Spic, Ankrd26, Anks3, Cops8, Mef2d, Gm14393, Als2, Cab39l, Akap8, Gabbr1, Taco1,
Fbxo42, Cd24a, Ube2e3, Man2a1, Grm8, Lrp11, Ahi1, Spag9, Septin11, Scamp5, Gnaq, Sc5d, Ctdp1, Cacna1d, Shank3, Fbxo9, Tlr13, Bfar, Eif2b3, Mrps33, Marchf8, Suds3, Zbtb49, Dcun1d3, Ptgfrn,
Mapre1, Map3k20, Nup93, Cbr3, Kansl1, Ppp1r13l, Cacybp, Cask, Kpnb1, Gpr137c, Gba2, Ptcd1, Six6, Xrra1, Slc35f6, Disp1, Unc5d, Neurl2, Prr36, Timm21, Esr1, Gtpbp4, Msh6, Gigyf2, Prkaa2,
Pgd, Prkd2, H1f2, Rapgef4, Hcn1, Unc50, 4930408O17Rik, Fgfrl1, Slc6a11, Il34, Frmd8, Usp39, Sephs1, Vps11, Alg9, Smpd5, Adam32, Napepld, Hsf5, Sdccag8, Dpp3, Tcf23, Ddx20, Elfn2, Zfp276,
Zfp760, Glud1, Cdk17, Ssu72, Limch1, Atp6v1h, Rnf207, Cpne3, Ppp1r26, Ankle1, Smad1, Pir, Zfp442, Plxna4, Strap, Nmnat2, Ercc8, Polr2b, Seh1l, Htr4, Mcidas, 1700056E22Rik, Npc1, Asic4, Mcmbp,
Gm37388, Sox8, Ssh1, Dimt1, Adprm, Dtnbp1, Vstm2b, Gss, Fam98b, Ppp4c, Zswim4, Smad6, Cldn4, Vps25, Atf3, Bet1l, Prag1, Casz1, Cwc22, Or4a79, Mrm2, Poldip3, Lins1, Map3k11, Lypd6b,
Wdr43, Limd2, Rnasek, Ugcg, Tnfaip8l3, Spp1, Rhobtb1, Xpo1, Mtx1, Msmo1, Comt, Trim14, Cenpq, Zfp512b, Tmem14c, Tmod3, Bap1, Lin28a, Hfm1, Alad, Aktip, Ucp2, Zglp1, Dnm1l, Macrod2,
Mindy1, Nrtn, Rps13, Gorasp1, Ntng2, Snupn, Wdr3, Clpb, Maff, Rock1, C2, Taf7, Trib3, Banf1, Pcdh7, Nova2, Cby1, Fam163b, Hhip, Slc9a2, Whrn, Uspl1, Gm9958, Cgrrf1, Snrnp48,
Smtn, Qrich1, Hmgn1, Ppm1e, Psenen, Adamts19, Oga, Polr3e, Srm, Pogz, Mroh1, Med17, Slc30a3, Sympk, Rpl10a, Pyurf, Stambpl1, Marveld3, Myadml2, Xrn2, Abcg2, Fam169a, Prox1, Tax1bp1, Dlc1,
Apbb3, Tbc1d13, Wdr38, Ndor1, Phrf1, Smim10l1, Sike1, Slc44a1, Cyp2s1, Prc1, Dstyk, Prickle3, Klhl20, Plxnc1, Ttc33, Misp3, Idh1, Ccnb1, Ccser1, Rdm1, Usp9x, Prlhr, Wdcp, Trim50, Ap4s1,
Tmem209, P4ha3, Mpdu1, Shisa7, Uck2, Shc1, Gas7, Ptprg, Mgll, Kcnh3, Map2k2, Chst11, Gnpda2, Ddx60, Boll, Epb41l2, Spesp1, B630019K06Rik, Eef1akmt3, Klf5, Dctn6, Rnf166, Pex10, Mrpl54, Htr1a,
H60b, Apold1, Xpnpep1, Gm2a, Nktr, Fam110d, Paics, Skor1, S1pr2, Dennd11, Celsr1, Ncs1, Steap3, Armc10, Gpd1l, L3mbtl3, Bace2, Bdkrb2, Ripk2, Ubfd1, Rock2, Slc10a3, Dcun1d1, Nmnat1, Syne2,
Cdkn1a, Eif1, Thsd7a, Rccd1, Fryl, Rnf39, Tnfrsf25, Mdk, Pus10, Ndufs6, Phxr2, Dnajc3, Slc25a30, Adgrg6, Mapk1ip1, Zfc3h1, Csnk1d, Cdh4, Dap3, Trappc10, Rab29, Pot1a, Cish, Cnot12, Cd320,
Eef1akmt4, Clint1, Lrpap1, Arhgap18, Nefm, Hoxd10, Tmem97, Trmt112, Tspan18, Grid1, Fkbp6, Ddx18, Zfp217, Rab3il1, Atxn7l2, Gm6871, Stard5, Lamb1, Cdkal1, Syt13, Tbl3, Brf1, Trim3, Acan, Tnrc6c,
Tusc1, Rac3, Zfp768, Kcna7, Ncbp1, Vangl1, Usp40, Smyd2, Tent4a, Homer3, Dnaaf19, Cenpu, Fyco1, Rps6ka4, Rap1gap2, Snx19, Atg16l1, Pomk, Prdx2, Osgin2, Nop14, Nthl1, Tspan13, Cldnd1, Ppp1cb,
Il6st, Mon1a, Adck5, Rps26, Miip, Cep95, Cfap20, Ovol1, Mcm4, Ticam1, Ndufb3, Pde7b, Dcp1b, Chmp5, Cthrc1, Snrpd2, Prom2, Atosa, Triqk, Adamts1, Rpl13, Dcaf15, Socs2, Zfp239, Ap3m2,
Arvcf, Coq8b, Prkag1, Rnf2, Nagk, Pdp2, Gm43191, Fosb, Jak3, Edrf1, Rnft1, Cdc20, Faf2, Grem2, Ypel1, Agtpbp1, Aup1, Sema4b, Lamp5, Mex3b, Abhd3, Tnni1, Kif16b, Mreg, Fam234a,
Eif2s3x, 1810049J17Rik, Slc35e3, Scn3b, Shfl, Prkch, Slc6a16, Snap23, Fkbp10, Map2k4, Mtfp1, Lhx2, Acp5, Slc30a4, Selenoi, Lif, Limk1, Eml4, Gda, Jakmip1, Wdr26, Elk4, Pabpc1l, Rhbdf1, Lrrc75a,
Plpp4, Mef2b, Hspb7, Ubap1, H2-T23, Klf10, Dync2i1, Kif11, Arhgef40, Cdk8, Smu1, Acat2, Tprg1l, Adam12, Strada, B3galnt1, Acsl6, Ruvbl2, Liat1, Abca5, Shisa3, Espl1, Ccdc77, Krtcap3, Cd22,
Zfp560, Cnep1r1, Mrps14, Reep5, Naa40, Hsd17b11, Gdf3, Ap4e1, Nt5dc1, Slc35a2, Anp32e, Atf7ip, Hip1r, Impact, Phldb3, Gfra3, Egflam, Ephb3, Mid1ip1, Arhgef38, Mtss1, Ezh1, Gusb, Tmem19, Trmt1l,
Trappc11, Mob4, Mrpl18, Cenpa, Pradc1, Zfp105, Tmem64, Mlycd, Ogfrl1, Tspyl2, Slc25a35, Dhdds, Kbtbd7, H2bc7, Polr2c, Dusp26, E030030I06Rik, Klhl5, Slf1, Vta1, Dctn4, Ttyh2, Hnrnpr, Rer1, Rnf216,
Stpg2, Ttll1, Polr1e, Gpatch1, Egfl7, Adap1, Hoxd3, Sall4, Lonp2, Homez, Cep70, Antxr2, Gm5148, Gzf1, Lratd1, Fech, Atp5me, Triobp, G3bp1, Rnf168, Gpr135, Dicer1, Shc4, Irak3, Cox4i2,
Kcnj2, Flvcr2, Scd1, Mtcl2, Atad5, Aifm3, Inca1, Fbxo21, Kctd1, Celf5, Vpreb3, Cd74, Fig4, Madd, Dpp9, Evi5l, Ewsr1, Tmf1, Wls, Fam187b, Ryr2, Rgs6, Rabep2, Lrrc7, Chek1,
Fstl5, Disp3, Abcd1, Ranbp9, Ptger4, Zfp462, Tmem126b, Lrrc8d, Zbtb11, Polr3g, Bcl6, Zfp410, Ctdspl, Or11m3, Fars2, Rnf214, Prpf3, Gsdma3, Zfp871, Trim25, Rhbdl3, Sobp, Tmprss3, Glis2, Nsd3,
Cxxc5, Ist1, Slc25a22, Bend3, Yars2, Rfc2, Anapc4, Gnb4, Aff2, Coq4, Pfkfb2, Mettl21a, Apba1, Dnttip2, Wdr1, Idi1, Abhd14b, Rpn2, Insm1, Rpl35, Usp6nl, Kcnj3, Ccdc28b, Atp6v1a, Fam135a,
Fcmr, Ric8b, Atp6v0b, Myl12b, Sugct, Fam20b, Stard3, Serp2, Tekt1, Gpr108, Syt3, Nsun6, Ylpm1, Coq10a, Mllt3, Apobec2, Rpl22l1, Agk, Gpr101, Setd2, Rbm5, Gnl3l, Dcaf17, Tspyl1, Pex16,
Pknox1, Fkbp15, Ccdc127, Trub2, Ttll12, Sdha, Zfp710, Kras, Mfge8, Tgfbrap1, Txndc9, Cptp, Tmbim1, Nup50, Wtap, Golga4, Mars1, Dusp12, Vps37a, Ptprb, Phospho1, Prrx2, Trappc5, Dctn5, Prdx5,
Diaph1, Clptm1l, Mdfic, Cdk16, Ranbp1, Rpl41, Clic4, Prpf40a, Nedd8, Hpcal1, Pld3, Gas6, Slc16a6, Odf2l, Washc4, Akr1b1, Slf2, Snap91, Amz2, Duxf3, Slc4a8, Cenpx, Avpi1, Elp1, Arl10,
Pakap, Arpc5, Pop7, Lats2, Hspa8, Sgo2, Necab1, Snx3, Enkur, Nt5c3b, Prx, Larp1, Lonrf1, Acad8, Amdhd2, Dph1, Sh3gl3, St6galnac3, Ppm1g, Pbk, Gnb2, Mtres1, Vcan, Medag, Galnt16,
P4htm, Akap9, Abca7, Igfbp2, Adam15, Bfsp1, Nfya, Nek6, Cbln1, Zbtb5, Sox21, Pcbp1, Ccdc12, Dmd, Bloc1s1, Exosc3, Atg13, Arl14ep, Crat, Vps72, Utp14b, Foxb1, Ankra2, Abcb4, Tom1,
St6galnac6, Zfyve26, Ap2a2, Fhl1, Get4, Dvl1, Abhd5, Mrps26, Ano7, Fgd5, Zfp58, Gtf3c2, Unc93b1, Nbl1, Npdc1, Cnga3, Nanog, Parp11, Hoxa2, Ctps1, Ripply1, Scfd2, Lamtor1, Syne4, Sdsl,
Rsph6a, Fhip2a, Ankrd60, Snrpa, Tlcd5, Papss1, Atg4b, Fbxl20, Cdk15, Slc9a8, Slco2a1, St7, Pigs, Rpa3, H2ac11, Gm11175, Fndc3a, Atg10, Tle4, Tipin, Dusp23, Vrtn, Dhx30, Rasgrp4, Coro7,
Vac14, Agrp, Ddx17, Dapk2, Pcdh1, Polg2, Yes1, Rasal2, R3hdm1, 2010109A12Rik, Fbxl16, Kif9, Krtcap2, Zcchc17, Cluh, Fkbp1b, Pou3f3, Phf24, Helz, Hmgcl, Ankrd13a, Gcdh, Ccdc157, Cadps2, Zyg11a,
Ppp2r3d, Tmem178b, Ube2n, Cry1, Fyn, Sdhaf4, Sort1, Acvr2b, Camsap2, Atg12, Rnft2, Fam174a, Frs3, Slc27a2, Pagr1a, Kbtbd6, Cbx5, Ppp1r13b, Psmc2, Phtf2, Uqcrc1, Kat6b, Slc29a3, Trbv31, Canx,
Smtnl2, Arpp21, Pou2f2, Specc1l, 2310061I04Rik, Atp5if1, Sap30l, Pdcd5, Psme2, Ppp1r3c, Lta4h, Fbxw8, Rell2, Nup107, Pdik1l, Hsd17b4, Ank1, Nfkbiz, Jmjd8, Vps26c, Col2a1, Pcdh10, Rasgrp1, Sgip1, Crocc,
Rsl24d1, Nrsn1, Zfp37, Fads1, Acat3, C2cd2l, App, Zfp719, Cdca7, Duxf4, Uckl1, Mtcp1, Baz1b, Spc25, Cds1, Epha7, Ccdc125, Maf, Nxf1, Mettl8, Accsl, E130116L18Rik, Coch, Aqp3, Trp53,
Hinfp, Pgrmc2, Rara, Izumo1, Tmem44, Bbx, Haghl, Commd10, Ddx11, Prpf40b, Ccdc13, Tceanc2, Spata7, Trappc3, Ftsj3, Cfap97d1, Tcea2, Atp6v0e2, Zdhhc3, Gspt2, Galnt10, Psma8, Fbxo33, Tns3, Ngly1,
Pde7a, Polr1d, C1ql2, Amacr, Snai1, Wdr73, Top3b, Xrcc3, Bax, Cop1, Abcf3, Hspa12a, Tsks, Mak, Npat, Efna5, Id4, Lmf1, Cyb5a, Commd9, Chrna7, Ciz1, Tnks, Pinx1, Pear1,
Elapor2, Sv2a, Cdc27, Siah1a, Rbm12b1, Ltk, Dtd1, Rpl15, Rcsd1, Pkm, Deaf1, Hnrnpa2b1, Fubp3, Git1, Rbx1, Zfp292, Snx8, B4galt4, Ube2s, Pcgf2, Slc1a1, Polr2d, Zcrb1, Tnpo3, Yju2b,
Larp4b, Nsun5, Ccdc186, Marveld1, Fam221b, Eif1ad, Ctc1, Sipa1l3, Wdr25, Nupr2, Ap1s2, Qrfpr, Med8, Maml2, Cabp7, Dhx29, Arhgap39, Rbm26, Atp13a2, Cdc42se1, Rab9, Rasa1, Cbx1, Ptch2, Cdan1,
Ticrr, Ccs, Ralgps2, Ift172, Cd2, Dcp1a, Vdac3, Wbp2nl, Tacc1, Foxk2, Hmgn2, Rpl22, Chrna3, Brip1, Susd4, F930015N05Rik, Cibar1, Uqcrh, Tcea1, Gps2, Csmd1, Camsap3, Dnajc13, Slc60a1, Herc1,
Zfp467, Hsdl2, Plxdc2, Mansc4, Kctd15, Pcnx2, Foxn3, Tmem70, Rusc2, Wipf1, Sec16a, Klhl42, Spag5, Ppp4r3b, Thop1, Rabggta, Cracd, Dok1, Ebp, Ss18, Mrtfa, Zfp169, Slc25a24, Zfp64, Cnih1,
Babam1, Gtf2a2, Eeig1, Nop10, Fundc2, Pih1d1, Capn7, Hormad1, Slc15a2, Alas1, Psat1, Rnf122, Nav1, Gxylt2, Mrps27, Npc2, Topors, Ca7, Arfrp1, Chid1, Ephx2, Egr2, Mettl22, Gpc6, Tmem129,
Tex12, AU018091, Adamts20, Tbx15, Ect2, Xpo4, Cnpy4, Trib2, Pim2, Capn5, Stradb, Rassf8, Actn4, Phka1, Pomt2, Fbxl19, Cers6, Fgfr1op2, Osbpl11, Heatr5b, Safb, Grik3, Hars1, Etv5, Acap3,
Txndc5, Fgf10, Nup155, Pes1, Marchf11, Mrps17, Arhgap27, Rasgrf1, Hirip3, Hoxa4, Plin5, Bdh2, Nup188, Litaf, Wdfy3, Perp, Tmem38a, Ints6, Jdp2, Cited1, Dnah11, Zfp146, Rtca, Tti1, Aplp2,
Magt1, Mtx2, Garem2, Cyb5d2, Ptpn5, Rps6kb2, Pdcd11, Kbtbd4, Tigd2, Tmem170, Kmt5c, Slc35g1, LTO1, Nkain1, Smcr8, Cd83, Rbm45, Stx8, Slx4ip, Mvk, Smarcb1, Rbm25, Ackr4, Edem3, Sack1b,
Peds1, Dhx33, Pigq, Gapvd1, Ppt2, Fam171a1, Alg6, Abca3, Rnmt, Elmo3, Gimap9, Lrrc14, Evx1, Foxo3, Fam13a, Slc25a43, Cops9, Stag2, Mrpl4, Hes1, Scp2, Acy1, Utp11, Glra2, Plpp2,
Ifngr1, Stxbp2, Trdmt1, Peak1, Rgl2, Rnf139, Rcor1, Meis3, Nkx1-1, A530084C06Rik, Fam174b, Rbm8a, Mmaa, Lyplal1, Zswim5, Fam13b, Nsun2, Shkbp1, Rps16, Myorg, Relt, Ccdc63, Pak1, Ralgapa2, Zbtb38,
Mpst, Ears2, Spag11, Kctd19, Tert, Smim19, Atpaf2, Tcf3, Bcl9, Glyr1, Gm20532, Abl1, Stim2, Por, Irak4, Ndufb10, Eif3l, Fstl1, Abce1, Vwc2l, Rbm42, Efnb3, Hemk2, Trpm7, Proca1,
Atp5mc1, Mbd5, Popdc1, Rbp7, Alg13, Tenm3, Alk, Rps10, Nrbp1, Psma2, Orc5, Grcc10, Pex13, Upk3bl, Ip6k1, Septin4, Fam120b, Crlf3, Gm5464, Rab6a, Rpl6, Dda1, Ccdc97, Rspo4, Msh3,
Mtln, Hp1bp3, Bmp6, Calr3, Kifbp, Mxd3, Mrps24, Hs6st1, Atp8a1, Aida, Poln, Bag4, Ptp4a2, Slc45a1, Pnpt1, Rbm12, Atp6ap1l, Efl1, Ulk1, Iqsec1, Tsc22d1, Jph1, Rps27l, Lcmt2, Gbp5,
Alpl, Tdrd1, Tanc2, Mbnl3, Myh10, Rtn4ip1, Galp, Ptk7, Pik3r2, Chst15, Slc39a9, Tab3, Serinc3, Ing5, Dusp11, Disc1, Itpr3, Exoc4, Fbxo41, Synj2, G2e3, Hlx, Syn3, Scoc, Scg5,
Fgf11, Ak5, Ghr, Ndufa2, Robo4, Tmie, Slc25a46, Gcnt7, Rars1, H2az2, Nkd1, Nop2, Tdrp, Midn, Hmgb1, Xrcc4, Slc16a12, Nkx3-1, Gstm1, Ccdc50, Zbed6, Trpc4, Ddx25, Samd4, Tgfbr1,
Dbn1, 1600014C23Rik, Htr7, Gtpbp8, Acvr1c, Numa1, Topbp1, Usp15, Myocd, Cep128, Ints14, Slc66a3, Lage3, Pcbp2, Nsmce2, Mynn, Bcs1l, Ace, Kmt2e, Ascc2, Atp1a1, Vax2, Zbed3, Nup58, Myo1d,
Klhl11, Cdc45, Igf1r, Pex1, Ehbp1, Gfra2, Ca12, Mrpl44, B3gnt7, Cyp24a1, Ppm1l, Atad1, Zc3h15, Med7, Jtb, Mtmr10, Zng1, Lrif1, Tgfbr3, Lhpp, Ctxn2, Rnf187, Erh, Epo, Vapb,
Wnt4, Cox17, Fads2, Mesd, Tarbp1, Nrf1, Lysmd3, Eif4e1b, Spg11, Gm21974, Ccdc159, Ubr5, Dnaaf4, Cep76, Snrpb2, Figla, Slc4a11, Epm2aip1, Cyp20a1, Aimp1, Pcmtd1, Ypel2, Il20ra, Ubqln2, Ppp1r16a,
Fabp12, Cep250, Snx31, Zfp174, Traf3, Asphd2, Ssbp4, As3mt, Prdx4, Arid4a, Diras2, Sacm1l, Ldlrad4, Ogfr, Ino80, Rnf215, Pum1, Synpo2, Ift25, Loxl3, Tmem123, Tpm1, Tmem38b, Mrgbp, Zfp526,
Eomes, Zbtb32, Plekhf2, Gm527, Kmt2d, Chchd3, Lrrk2, Ptbp2, Parp9, Creb3, Ppfibp2, Proser1, Grk5, St3gal2, Adam19, Czib, Pxk, Psmg1, Adam11, Rnf149, Ddx21, Chd8, Fgf5, Celsr3, Adgra2,
H2ac25, Mogs, Dbil5, Thyn1, Sin3a, Rras2, Gprc5c, Npas2, E2f2, Frzb, Wnt1, Lrp6, Fbxo45, Sec23ip, Mrpl30, Rnf130, Scand1, Ganab, Pdcd2, Cactin, Tmub1, Ppp2r5d, Chmp3, Pals1, Coq2,
Scamp2, Rpl8, Sorbs3, Ntn3, Snn, Tmem145, Srsf5, Tunar, Heatr5a, Cpa2, Uso1, Tpd52, Fam161b, Lrat, Raly, Spin1, Ppard, Gstcd, Stx16, Rpl37, Gnpda1, Ddr1, Clic1, Ankrd55, Glb1l,
Srsf2, Sgk1, Gata3os, Mn1, Wrnip1, Ap5z1, Mgat4d, Alg11, Prr15l, Mfn1, Nid2, Snrpg, Uba6, Hilpda, Pon3, Sall2, Rbm22, Slc25a39, Ppp2cb, Ldlr, Slc7a6os, Tmem120a, Emg1, Tmem196, Cyp4v3,
Ppil6, Bud23, Them6, Hyls1, Ankrd12, Pclo, Mrps21, Myc, Acin1, Mtmr4, AA474408, Asap3, Mpped1, Prpf39, Pigk, Snip1, Cpsf7, Nmt2, Oxld1, Llgl1, Thg1l, Neu1, Crabp1, Nphs1, Ikzf4,
Sumo1, Mov10l1, Tmem185b, Cited2, Synm, Stat5a, Psme3ip1, Atf1, Atad3a, Otub1, Suox, Sucla2, Txnl1, Insig1, Lrch3, Sat1, Ccn3, Rom1, Sidt1, Matr3, Ghitm, Trim68, Alkbh3, Tnfaip8, Fgfr2,
Pde8b, Exoc3, Syf2, Serpinb6a, Man2b1, Limk2, Babam2, Zfp687, Nkx2-2, Usp35, Tdrd3, A230052G05Rik, Gatm, Zfp472, Gpr107, Psmb3, Gstp1, Pogk, Larp1b, Mlf2, Arhgap12, Kifc1, Nrip3, Kcnq2, Cx3cl1,
Prkcg, Nr2c2ap, Gm28036, Vipr2, Trip12, Gna12, Qki, Smarcc2, Eme2, Pdap1, Rgs17, Vgll4, Ptpn4, Sav1, Eif1a, Galnt12, Ikbkg, Gpsm1, Gk5, Htr1f, Pex11g, Etl4, Nrep, Abracl, Steap4,
Kdr, Kifc3, Polg, Gm42878, Epb41l3, Kcnd3, Timp4, Tradd, Noazfp, Swi5, Sestd1, Vti1b, Matk, Nsmaf, Rapgef1, Gm49342, Cnnm1, Fxr2, Mnt, Cdca4, Oxsm, Tdrkh, Uimc1, Cpsf1, Jpt2,
Klhl35, Dnajc12, Cbln3, Ccdc71, Mcoln1, Sap25, Gm27021, Abhd17c, Ttll7, Lrrc40, Pdlim5, Inf2, Fsbp, Abcb10, Zmat4, Gdf7, Efcab14, P2rx4, Pfas, Mrpl11, Rtf1, Rps6kb1, Tcf7, Alg1, 2310033P09Rik,
Nckap1, Chordc1, Acaa2, Zswim8, Zfand3, Cnbp, Rsph3b, Cemip2, Arsg, Inka2, Tubd1, U2af1l4, Ebf1, Gmcl1, Ndufa13, Tyro3, Fhad1, Timp1, Fezf1, Srr, Zfp629, Tmem131l, Acp2, Copb2, Grsf1,
Ranbp17, Fdxr, Prkrip1, Nlrc3, Gpkow, Pten, Ccdc9b, Coq10b, Rpl34, Vps33b, Erlin1, Dsg2, Dtymk, Runx1t1, Psmd7, Parp14, Cpsf2, Lias, Fam131c, Btbd3, Epop, Lrp2, Hjurp, Ccdc85b, Cdca2,
Hspa12b, Pts, Neurod4, Dzank1, Cdh6, Mt-Cyb, Fto, Irf8, Rpl12, Pou6f1, Actb, Prorsd1, Dnajc24, Ccser2, Gnat1, Rab11b, Exog, Dr1, Nt5dc3, Fus, Mdc1, Tbx20, Polr3f, C1ql1, Atp8b2,
Ntrk1, Sulf2, Zmat1, Gm20390, 4933406P04Rik, Pias2, Sez6, Surf1, Tnrc6b, Rptor, Ring1, Dlx6, Dlg1, Coq3, Tagln3, Pik3r1, Adprs, Rad54l, Eif4a1, Myo18a, Castor2, Baiap2, Palld, Pdzk1, Prrt1b,
Uqcc1, Plch2, Lrmda, Plppr4, Crybg1, Syncrip, Atp5f1c, Zfp882, Ric3, Tut7, Ints7, Atxn10, Cimip2a, Msrb3, Smim1, Slc44a3, Ssx2ip, Slc25a29, Zfr, Lnpep, Iqgap3, Sybu, Pigl, Rela, Ncbp2as2,
Fam193a, Tapbp, Rogdi, Maml3, Ccnt2, Brinp3, Osbpl2, Grina, Tafa4, Siva1, Fbll1, Sntg2, Clpx, Ugt1a1, Vps4a, Dnajc1, Gsk3b, Gadl1, Mras, Hormad2, Fbl, Slc22a20, Zfp866, Vps13d, Cnot2,
Kdm4c, Cryzl1, Brd1, Slco5a1, Crbn, Tmem200b, Lrfn2, Zmynd12, Bcat2, Mapk8ip3, Slc6a2, Arhgef37, Phf14, Chic1, Tbc1d22b, Clstn2, Tpi1, Myef2, Ndufb6, Lrrc41, Zbtb45, Amotl1, Pwwp3a, Cdc7, Acot13,
Flcn, B3gat3, Id3, Gsto1, Gyg1, Paqr4, Tgif1, Polr3c, Arap2, Jup, H3c1, Shpk, Rcor2, Cisd1, Epn2, Gm5475, Zwilch, Taok2, Dis3l2, Bag2, Nmnat3, Cimap2, Uvrag, Nphp3, Mpv17l,
Hdac1, Glrx2, Acss1, Rab5b, Efcab6, Dact2, Kalrn, Snx16, Chac1, Lancl1, Tmem43, Btbd6, Enpp5, Rbm6, Rab4b, Cxadr, Syna, Vps13a, Atp4a, Stt3a, Tomm6, Tmem161a, Cdk5rap2, Mycl, Ssh2,
H3c2, Vps37b, Bmp8a, Sec14l5, B930094E09Rik, Cnst, Atp5mk, Zbtb12, Heg1, Tmem235, Minar1, Slk, Ampd2, Kbtbd8, Araf, Golga3, Ctcf, Coil, Sumf2, Ercc5, Tcl1, Sar1b, Grk3, Clcf1, Nf2,
Ccdc73, Lsm14a, Gstp3, Cap2, Snx12, Rilpl2, Mrpl45, Rsf1, Itm2c, Rpl30, Dhx16, Dnaaf10, Tmprss12, Rbm7, Tk2, Lrp12, Spag1, Retreg2, Phax, Ppp2r1a, Rapgef6, Cacna1a, Sparc, Ift20, Hmx1,
Aurkaip1, Tamm41, Chtf8, Drd5, Lclat1, Zc3h8, Zfp786, Ark2n, Mecp2, Inha, Prorp, Sorbs2, 4930524J08Rik, Haus6, Nme2, Lyrm9, Trap1, Lsm11, Pla2g5, Bcl2l1, Tet3, Surf2, Yipf3, 4930507D05Rik, Klhdc8a,
Dnmt3l, Ptprn2, Rilp, Tsen34, Zbtb18, Pdha1, Mcts2, Bdnf, Pgr15l, Tmtc4, Tinagl1, Fbxo34, Mettl5, Mettl26, Cilp2, Bmp2, Hpse, Clec2l, Mttp, Oxa1l, Tmem161b, Stxbp5, Plch1, Rbbp8, Barhl2,
Uaca, Srsf12, Acot7, Ate1, Gm10277, Katnbl1, Gm21992, Rgma, Romo1, Maea, Ttc39b, Cnr1, Pigt, Slc7a8, Ints1, Ocln, Opa3, Necap1, Adk, Bbof1, Adam3, Tsfm, Lrfn1, Hmga2, Cnot8,
Cdk1, Nat8l, Ankrd13d, Tstd1, Txn1, Tox2, Wdr70, Tex38, Eif2ak1, Taf9, Med31, Gpcpd1, Nfatc2, Plod1, Vwa3b, Skil, Sf3b3, Nrbp2, Ndufb5, Gfod1, Mmadhc, Tmem168, Psmd6, Ube2g2, Gm5134,
Oas2, Prkaa1, Ckb, Myo7a, Nnt, Zfp202, Klk1, Ash1l, Ckmt1, Epb41, Dglucy, Echs1, Nap1l2, Zbtb40, Ngb, Afap1l1, Sorcs1, Ldlrap1, Slc25a20, Ube2e2, Cenpw, Zfp641, Pdlim3, Pigg, Nedd4l,
Tubb2a, Pacsin1, Slc12a7, Shc3, Nradd, Gtf3c1, Phf12, Ankrd34b, Cdk5, Arih1, Ankrd34a, Cltc, Faap100, Dennd2b, 1810010H24Rik, Terb1, Carhsp1, 1810024B03Rik, Ergic1, Tubgcp3, Tmem39b, Osgep, Eps8l2, Mrpl43, Spock1,
Atg7, Jak2, Trmt10a, Gm867, Myt1l, Jun, Tead3, Vma12, Nnat, Wdfy1, Etv4, Ccp110, Slc1a4, Rabgap1, Ppp2ca, Ergic2, Mbnl1, Ubald2, Prkaca, Ska2, Tigd3, Yeats4, Wnt8a, Rhbg, Dhx38,
Dock6, Dph6, Trmt2a
